Organism: Bos taurus
Source: Gene Ontology annotations
Aspect: biological process
Evidence codes: IBA biological aspect of ancestor

Genes annotated directly (2):
- ERI2 (ERI1 exoribonuclease family member 2): involved in, IBA
- ERI3 (ERI1 exoribonuclease family member 3): involved in, IBA

GO term: negative regulation of regulatory ncRNA-mediated heterochromatin formation
Any process that decreases the frequency, rate or extent of non-coding RNA-mediated heterochromatin formation.
Identifier: GO:0060906
Synonyms: negative regulation of ncRNA-mediated heterochromatin formation; negative regulation of RNAi-mediated heterochromatin assembly
Parent terms: is a regulation of regulatory ncRNA-mediated heterochromatin formation; is a negative regulation of heterochromatin formation; is a negative regulation of gene silencing by regulatory ncRNA
Regulates: negatively regulates regulatory ncRNA-mediated heterochromatin formation
